# 17700529-Table3

Organism: Homo sapiens
Source: Harmonizome dataset GeneSigDB Published Gene Signatures
Set type: PubMedID
Association: gene-PubMedID associations by PubMedID of publication reporting gene signature
Measurement: association by data aggregation

Genes (28):
ADM, ALG14, ANXA9, APOD, CBX5, CYB5R3, EDN1, GSTT2, HMGCL, KCTD11, KIF21A, LDHC, LRRC15, MRPS16, NDRG3, NRIP3, OXR1, P2RY2, PANK2, PIGK, RPL21, S100A6, SEPTIN9, SIPA1L2, STK3,
TRMT10A, UGT1A9, UQCRFS1

Study: PMID:17700529
Link: http://genesigdb.org/genesigdb/signaturedetail.jsp?signatureId=17700529-Table3
